Organism: Homo sapiens
Source: SynGO

Annotated genes (17):
- MYH10 (myosin heavy chain 10): PMID 19889835 (intacttissue, cultneuron, em, confocal, antibody)
- FILIP1 (filamin A interacting protein 1): PMID 25220605 (cultneuron, confocal, overexpression)
- SYNE1 (spectrin repeat containing nuclear envelope protein 1): PMID 24191017 (cultneuron, nonneuron, confocal, wb, rnai, overexpression, antibody)
- ITPKA (inositol-trisphosphate 3-kinase A): PMID 19890013 (cultneuron, confocal, rnai, overexpression, antibody)
- MYO5A (myosin VA): PMID 18311135 (intacttissue, generic, generic, generic, ip, rnai, overexpression)
- MYO6 (myosin VI): PMID 15657400 (intacttissue, cultneuron, wffluo, wb, generic, ip, knockout, antibody)
- KPTN (kaptin, actin binding protein): PMID 24239382 (cultneuron, confocal, overexpression, antibody)
- ITSN1 (intersectin 1): PMID 19258322 (cultneuron, confocal, antibody)
- MYO5B (myosin VB): PMID 18984164 (cultneuron, confocal, antibody)
- ACTG1 (actin gamma 1): PMID 9875357 (intacttissue, em, antibody)
- PPP1R9A (protein phosphatase 1 regulatory subunit 9A): PMID 15473970 (intacttissue, confocal, overexpression)
- ABI2 (abl interactor 2): PMID 15572692 (cultneuron, confocal, knockout, antibody)
- CTTNBP2 (cortactin binding protein 2): PMID 22262902 (intacttissue, cultneuron, confocal, overexpression, antibody)
- DBN1 (drebrin 1): PMID 8929425 (intacttissue, cultneuron, em, confocal, wb, generic, generic, antibody)
- ACTB (actin beta): PMID 18341992 (cultneuron, confocal, overexpression)
- ACTN2 (actinin alpha 2): PMID 9454847 (intacttissue, cultneuron, em, confocal, generic, antibody)
- CTTN (cortactin): PMID 15548644 (intacttissue, em, confocal, antibody); PMID 15548644 (intacttissue, cultneuron, em, confocal, antibody)

Synaptic term: postsynaptic actin cytoskeleton
GO term: GO:0098871
